Organism: Homo sapiens
Source: miEAA, miRPathDB GO Molecular function mature

microRNAs (3):
hsa-let-7c-3p, hsa-let-7g-3p, hsa-miR-196b-5p

microRNA set: titin binding
